Organism: Homo sapiens
Source: ChEA3 tissue library, brain
Content: genes co-expressed with the factor in samples of this tissue

Co-expressed genes (300):
RAX, CSNK1A1P3, NR6A1, PAMR1, EFNA5, SKIDA1, EIF4EP2, SHISA2, MCRIP2P1, PDCD4, ENO1, GPC3, FEZF1, PARD6B, SALL4, ARL5AP2, RPS16P9, SFRP1, RP6-24A23.6, LIM2, UGT3A2, MFAP2, HPSE2, KRT19P1, ACTN3,
RP11-307E17.11, SNRPFP1, TMEM41B, CALR4P, LMAN1, TULP1, CCNG1, CRIP3, SBNO1, BAG4, CAPN6, FRZB, TRA2A, CXADR, AASS, ACTG1P11, ACTG1P2, HNRNPA1, ENO3, SERINC5, CTD-2028E8.1, PAN3, HS3ST3B1, SLC5A4, SINHCAF,
ARHGEF10, YWHAE, TMEM74, TMEM88, RBBP4P1, LTA4H, LDHAP7, PRELID3BP11, RP11-217O12.1, RP11-56B16.2, RPS10P20, RP11-373E16.1, DEFB104B, AC009133.22, RP11-120I21.3, SLC25A5P7, SSBP2, FAM234B, GREB1L, SLC25A5P1, CHP1, LDHA, TOM1L1, USP44, DEFB104A,
RPL3P2, PTGIS, CLEC19A, BRD3, STRN3, RPL15, RPS3A, EIF4E, YPEL5P3, PTBP2, RP11-719K4.7, RPL3, TBL1XR1, DMKN, RP11-33B1.1, OGT, EGLN3, SUMO2P4, PRTG, SEMA3A, RO60, NONO, RP11-215P8.1, CTB-167G5.7, ATP5MC2,
CSNK1A1, USP22, RP11-715L17.1, MYO3B, EIF2S3, TMEM209, RP11-572P18.1, NRIP3, G3BP1, RP11-533K11.1, RP11-429P7.1, CCNHP1, RP11-85G20.2, RGPD2, CPSF1P1, HIBADH, FANCD2, GAPDH, PSPHP1, SLC16A5, UQCRFS1P1, RP1-161C16.1, CPNE1, CNN2P4, RP11-371A22.1,
RP11-598P20.5, CXADRP3, FZD5, IRS4, MMS22L, ZGRF1, PGM5, PPP1CB, ARID2, STK24P1, ZIC2, SALL2, BST2, MED28P2, TNNI3, TLK1, EYA3, RP11-640N20.8, TMEM35B, SYCP2L, SLC7A8, PIAS1, OR52Q1P, TLE3, PSAT1P1,
LIN28A, CCNB2, THUMPD1, TRIM59, RP11-72H11.1, FAM8A4P, HEPH, RP11-530N7.2, EEF1GP1, MTF2, RP11-62C3.8, CSNK2A1, RPL7, CTD-2224J9.8, RP11-728L1.1, LDHAP4, LSM12, LRP2, LDHB, RP11-313M3.1, LDHAP3, FIGN, NUP43, ANP32E, PAFAH1B2,
THRAP3, DDB2, CLEC4A, CTD-2158P22.4, C9orf72, P4HA1, IL26, CBX5, DDIT4L, PGAM1, SPAG11B, HSP90AB1, ABCB7, HSPE1P16, SET, OTX2, EEF1A1P21, RPS16P8, UQCRFS1P2, GALP, SRP9, RP11-101B14.4, MUM1, ADAM10, RP11-100G15.7,
RPS11, HNRNPH1, BMS1P15, TXLNGY, CBR4, ITGB3BP, CLNS1A, ZNF521, SLX4IP, GAPDHP19, EML4, ANKRD10, ATAD5, EEF1A1, TOB1, CTD-2315A10.2, EIF3E, MRPL42, GUSBP3, DDX3Y, RP11-759F5.1, LHX2, CAMKMT, AC068491.3, PLK1,
RPS15A, RP11-175P13.3, NEPNP, CKS2, NCAPG, BLOC1S5-TXNDC5, RPA1, SLC25A37, HSPE1P3, LARP7, REST, AMT, TIA1, TTK, HBP1, FAM86B2, C18orf54, CNBP, JKAMPP1, LYL1, PHIP, RP11-974F13.5, UBE3D, RPL21, KLHL28,
CCT4, OTUD3, OCLN, PARPBP, TIAL1, GSTP1, NAALAD2, ATP5F1AP3, PTGR1, CDC20, ATP6V1B1, GSTM1, EEF1A1P29, PRKAA2, RPL17P17, CENPVL3, RBMXL2, CCT6B, GPBP1, ZNF121, UGT3A1, KIF22, PRSS44P, NPFFR2, RP11-124L9.1,
ARF6, RPS3, IPO5, MPHOSPH9, WDHD1, CSNK2A2, XRRA1, NEK2P4, WDFY1, AC005307.3, KIF23, EIF3LP1, FBXL14, ZNF284, NHLRC2, CCDC169-SOHLH2, FAM167B, PCNP, DCUN1D4, KIZ, NUP107, THAP9, FBP2, SLC39A10, ARL2

Transcription factor: ARID3C (AT-rich interaction domain 3C)
